Organism: Caenorhabditis elegans
Source: Gene Ontology annotations
Aspect: biological process
Evidence codes: IBA biological aspect of ancestor

Genes annotated directly (2):
- let-502 (Rho-associated protein kinase let-502): involved in, IBA
- unc-15 (Paramyosin): involved in, IBA

Further genes annotated to more specific terms (40):
- ppm-2 (putative protein phosphatase 2C T23F11.1)
- akt-1 (Serine/threonine-protein kinase akt-1)
- daf-28 (uncharacterized protein)
- cdk-5 (Cyclin-dependent-like kinase 5)
- nlr-1 (Neurexin like receptor 1)
- unc-40 (Netrin receptor unc-40)
- mkk-4 (MAP kinase kinase mkk-4)
- cyy-1 (Cyclin-Y)
- rpm-1 (E3 ubiquitin-protein ligase rpm-1)
- gex-3 (Membrane-associated protein gex-3)
- cebp-1 (CCAAT/enhancer-binding protein homolog 1)
- unc-6 (Netrin unc-6)
- kpc-1 (Furin-like protease kpc-1)
- casy-1 (Calsyntenin C-terminal domain-containing protein;Secreted calsyntenin-1)
- akt-2 (Serine/threonine-protein kinase akt-2)
- syd-2 (Liprin-alpha)
- daf-2 (Insulin-like receptor subunit beta;Protein kinase domain-containing protein;receptor protein-tyrosine kinase)
- mak-2 (MAP kinase-activated protein kinase mak-2)
- gon-1 (A disintegrin and metalloproteinase with thrombospondin motifs gon-1;Peptidase M12B domain-containing protein)
- myrf-2 (Myelin regulatory factor homolog 2, N-terminal)
- aex-5 (Endoprotease aex-5)
- fsn-1 (F-box/SPRY domain-containing protein 1)
- lim-8 (PDZ domain-containing protein)
- unc-104 (Kinesin-like protein unc-104)
- atg-9 (Autophagy-related protein 9)
- ins-6 (putative insulin-like peptide beta-type 5)
- prk-2 (Serine/threonine-protein kinase prk-2)
- pdk-1 (3-phosphoinositide-dependent protein kinase 1)
- egl-21 (Carboxypeptidase E)
- lin-7 (Protein lin-7 homolog)
- bli-4 (Endoprotease bli-4)
- myrf-1 (Myelin regulatory factor homolog 1, N-terminal)
- clr-1 (Receptor-type tyrosine-protein phosphatase;protein-tyrosine-phosphatase)
- ins-4 (putative insulin-like peptide beta-type 1)
- daf-16 (Forkhead box protein O)
- vps-35 (Vacuolar protein sorting-associated protein 35)
- age-1 (Phosphatidylinositol 3-kinase age-1)
- ddi-1 (Protein DDI1 homolog 1)
- spc-1 (Spectrin alpha chain)
- egl-3 (Neuroendocrine convertase 2)

GO term: regulation of cell junction assembly
Any process that modulates the frequency, rate or extent of cell junction assembly.
Identifier: GO:1901888
Parent terms: is a regulation of cellular component biogenesis; is a regulation of cellular component organization
Regulates: regulates cell junction assembly
Child terms with annotated genes: regulation of synapse assembly (37); regulation of cell-substrate junction assembly (1); negative regulation of cell junction assembly (3); positive regulation of cell junction assembly (18); regulation of gap junction assembly (2)
